microRNA set: WDR82
Species: Homo sapiens
Database: miEAA, NPInter mature

microRNAs (119):
hsa-miR-106a-3p, hsa-miR-106b-3p, hsa-miR-1207-3p, hsa-miR-1225-3p, hsa-miR-1245a, hsa-miR-1265, hsa-miR-1293, hsa-miR-1301-3p, hsa-miR-147b-3p, hsa-miR-155-3p, hsa-miR-15a-3p, hsa-miR-15b-3p, hsa-miR-16-1-3p, hsa-miR-17-3p, hsa-miR-181a-3p, hsa-miR-181b-5p, hsa-miR-181c-3p, hsa-miR-181d-5p, hsa-miR-1825, hsa-miR-1911-3p, hsa-miR-194-3p, hsa-miR-195-3p, hsa-miR-200b-3p, hsa-miR-200c-3p, hsa-miR-203a-3p,
hsa-miR-20a-3p, hsa-miR-20b-3p, hsa-miR-2110, hsa-miR-2114-3p, hsa-miR-218-1-3p, hsa-miR-22-3p, hsa-miR-2861, hsa-miR-298, hsa-miR-29a-3p, hsa-miR-29b-1-5p, hsa-miR-302a-3p, hsa-miR-302b-3p, hsa-miR-302c-3p, hsa-miR-302d-3p, hsa-miR-302e, hsa-miR-302f, hsa-miR-30a-3p, hsa-miR-30b-3p, hsa-miR-30c-1-3p, hsa-miR-30d-3p, hsa-miR-30e-3p, hsa-miR-3120-3p, hsa-miR-3125, hsa-miR-3130-3p, hsa-miR-3132,
hsa-miR-3153, hsa-miR-3154, hsa-miR-3166, hsa-miR-338-3p, hsa-miR-363-3p, hsa-miR-367-3p, hsa-miR-370-3p, hsa-miR-372-3p, hsa-miR-373-3p, hsa-miR-374a-3p, hsa-miR-374b-3p, hsa-miR-412-3p, hsa-miR-424-3p, hsa-miR-4262, hsa-miR-4286, hsa-miR-429, hsa-miR-4291, hsa-miR-4300, hsa-miR-4301, hsa-miR-4323, hsa-miR-4325, hsa-miR-452-3p, hsa-miR-483-3p, hsa-miR-493-3p, hsa-miR-497-3p,
hsa-miR-509-3-5p, hsa-miR-509-3p, hsa-miR-519a-3p, hsa-miR-519b-3p, hsa-miR-519c-3p, hsa-miR-519d-3p, hsa-miR-520a-3p, hsa-miR-520b-3p, hsa-miR-520c-3p, hsa-miR-520d-3p, hsa-miR-520e-3p, hsa-miR-526b-3p, hsa-miR-541-3p, hsa-miR-548a-5p, hsa-miR-548b-3p, hsa-miR-548c-3p, hsa-miR-548d-3p, hsa-miR-548h-5p, hsa-miR-548i, hsa-miR-548j-5p, hsa-miR-548n, hsa-miR-548o-3p, hsa-miR-548p, hsa-miR-548t-5p, hsa-miR-548w,
hsa-miR-558, hsa-miR-559, hsa-miR-570-3p, hsa-miR-597-5p, hsa-miR-607, hsa-miR-608, hsa-miR-621, hsa-miR-624-3p, hsa-miR-640, hsa-miR-642a-5p, hsa-miR-647, hsa-miR-654-3p, hsa-miR-6838-5p, hsa-miR-7-2-3p, hsa-miR-765, hsa-miR-766-3p, hsa-miR-920, hsa-miR-92a-1-5p, hsa-miR-93-3p
